# mitotic chromosome condensation

Organism: Schizosaccharomyces pombe
Source: Gene Ontology annotations
Aspect: biological process
Evidence codes: IBA biological aspect of ancestor; IDA direct assay; IEA electronic annotation; IGI genetic interaction; IMP mutant phenotype; ISO sequence orthology

The cell cycle process in which chromatin structure is compacted prior to and during mitosis in eukaryotic cells.

Genes annotated directly (10):
- hta2 (histone H2A beta): involved in, IMP PMID:21633354; IEA
- top2 (DNA topoisomerase II): involved in, IMP PMID:3040264
- cut3 (condensin complex SMC subunit Smc4): involved in, IMP PMID:7957061; IDA PMID:9285594; IBA
- cut14 (condensin complex SMC subunit Smc2): involved in, IMP PMID:7957061; IDA PMID:9285594; IBA; IEA
- cnd2 (condensin complex non-SMC subunit Cnd2): involved in, IMP PMID:12000947; IMP PMID:25764183; IEA; IBA
- cnd3 (condensin complex non-SMC subunit Cnd3): involved in, IMP PMID:10485849; IMP PMID:25764183; IEA; IBA
- top1 (DNA topoisomerase I): involved in, ISO
- hta1 (histone H2A alpha): involved in, IMP PMID:21633354; IEA
- cnd1 (condensin complex non-SMC subunit Cnd1): involved in, IMP PMID:10485849; IMP PMID:25764183; IEA; IBA
- rad31 (E1 ubiquitin-activating protein Rad31): involved in, IGI with cnd1 PMID:31072933

Further genes annotated to more specific terms (2):
csm1, mde4

Identifier: GO:0007076
Parent terms: is a chromosome condensation; is a mitotic cell cycle process; part of mitotic sister chromatid segregation
Child terms with annotated genes: mitotic chromosome centromere condensation (2)
